Compound: Tebuconazole
Species: Homo sapiens
Database: DSigDB
Evidence: ChEMBL activity

Targets (1):
- CYP3A4 (cytochrome P450 family 3 subfamily A member 4): Potency 501.2 nM
